Organism: Danio rerio
Source: Gene Ontology annotations
Aspect: biological process
Evidence codes: IBA biological aspect of ancestor

Genes annotated directly (1):
- gpr61 (G protein-coupled receptor 61): involved in, IBA

GO term: ligand-independent adenylate cyclase-activating G protein-coupled receptor signaling pathway
A G protein-coupled receptor signaling pathway in which the receptor constitutively activates adenylate cyclase, without binding to an agonist.
Identifier: GO:0038035
Parent terms: is a adenylate cyclase-activating G protein-coupled receptor signaling pathway; is a signal transduction in absence of ligand
